Organism: Homo sapiens
Source: DoRothEA, low-confidence levels D and E
Confidence scale: A (highest, curated) to E (lowest, predicted from motifs or co-expression)

Confidence E, positive mode of regulation (610):
ABCD1, ABHD17C, ABLIM1, ABTB3, ACTR10, ACVR1B, ADAM19, ADD1, AFDN, AFF2, AGO2, AGTPBP1, AHRR, AIG1, ALDH3B2, ALKBH8, ALOXE3, AMBN, ANKHD1, ANKRD22, ANKRD42, ANXA1, AP1S3, AP4E1, AP4S1,
APTX, AQP3, ARAP2, ARF6, ARHGAP32, ARHGAP40, ARHGEF19, ARID4A, ARL5B, ARMC6, ARMC8, ARSK, ATAD3B, ATG5, ATG9B, ATP13A3, ATP13A4, ATP6V1C2, ATPAF1, B3GNT5, B4GALNT3, B4GALT3, BAAT, BAIAP2L1, BARX2,
BCL3, BHLHE22, BICDL1, BICDL2, BLNK, BLZF1, BMAL2, BNC1, BNIPL, BSPRY, C1orf116, C1orf210, C3orf52, C3orf80, C6orf132, C6orf141, CA13, CACNG6, CALCRL, CAMK1, CAMK2A, CAMSAP3, CAPNS2, CAPRIN2, CAPZA1,
CARD14, CASR, CAST, CAV1, CBLC, CCDC120, CCER1, CD164L2, CD24, CDA, CDC42SE1, CDCP1, CDH3, CDK5R1, CDK7, CDS1, CEACAM1, CELSR1, CEMIP2, CEP104, CEP162, CEP192, CERS3, CETN1, CFAP119,
CFAP251, CFP, CHRNA6, CHSY1, CLCN3, CLECL1, CLTRN, CMAS, CMTM4, CNKSR1, CNN3, CNNM1, COL19A1, COPS5, CORO2B, COX5B, CPA4, CPEB3, CRB3, CROCC, CRYBG1, CRYBG2, CSTA, CSTB, CTNND1,
CTSV, CUL3, CXADR, CYP11A1, CYP27B1, CYP7A1, DAPP1, DAZAP1, DDX11, DEFB125, DENND2C, DENND5A, DGKA, DHRS9, DIP2B, DKK1, DLGAP4, DMKN, DNAH3, DNAJA4, DNAJC13, DPY19L4, DPYS, DRD3, DSG2,
DSG3, DSP, DTX2, DUOX1, DUOXA1, DUS4L, DUXA, ECE1, ECM1, EDEM2, EDNRB, EEF1E1, EFNA3, EHF, EIF2B5, ELMO3, EML4, EMP1, EPHA1, EPOP, EPS8L1, EPS8L2, ERGIC1, ERO1A, ERVMER34-1,
ESRP1, ESRP2, ETFB, ETV6, EVA1A, EVPL, EXOC5, EXOC6, EXPH5, F11R, FAM110C, FAM135A, FAT3, FBXO11, FBXW7, FCRL5, FCRLB, FGF11, FGF13, FGFR3, FHDC1, FHIP1A, FNBP1L, FOXP1, FOXP2,
FRAT1, FRMD4B, FUT3, FUT6, FYTTD1, FZR1, GALNT8, GAN, GAS2L1, GASK1B, GC, GCH1, GGACT, GGT6, GIPC1, GJB2, GJB6, GLTP, GOLGA7B, GOLM1, GPBP1, GPBP1L1, GPCPD1, GPR157, GRAMD1C,
GRB10, GRB7, GRHL3, GSTK1, H1-4, HECTD1, HFM1, HIC2, HILPDA, HIVEP2, HKDC1, HMGA1, HOOK1, HOPX, HPS4, HR, HROB, HSPA4L, HSPA8, HYPK, IGSF10, IKZF2, IL1B, IL1RAP, IL1RN,
IL36R, ILF3, INAVA, INSYN2A, IPMK, IPPK, IQANK1, IRF6, ITGA2, ITPRID1, IVL, IVNS1ABP, JUP, KAZN, KCNB1, KCNJ15, KCNJ16, KDM5B, KIAA1217, KIF18B, KIF20B, KIF4A, KLC3, KLF5, KLHL12,
KLK10, KLK11, KRT15, KRT80, LAD1, LIMK2, LIPH, LMBR1, LMO4, LRCH3, LRFN5, LRG1, LRRC8B, LURAP1L, LYPD3, LYRM9, MAB21L4, MACC1, MAGEB16, MAL2, MALT1, MAP3K9, MAP4K4, MAP7, MAPK10,
MAPK6, MARCHF5, MARK2, MARVELD2, MAST2, MAST4, MBOAT2, MCCC2, MCOLN3, MDC1, MECOM, MED12, MEGF10, MIDEAS, MIER1, MLLT11, MPP7, MPZL2, MPZL3, MREG, MROH6, MS4A6A, MSANTD4, MSMO1, MT1A,
MT2A, MTERF2, MTHFD2, MTMR3, MUC20, MXD1, MYO6, N4BP3, NAA60, NCCRP1, NEBL, NECTIN1, NECTIN4, NEFL, NETO2, NIPAL1, NIPAL4, NKX6-3, NME5, NMI, NOCT, NOD2, NOS2, NPAS2, NRK,
NSD1, NSUN3, NTRK2, NUAK2, NUDT16, NUP210, NUTM2F, NUTM2G, OPRM1, OR2A1, OR2AG1, OR4F6, OR5M11, OR5M9, OR8D4, OSTF1, OVOL1, OXCT1, P2RX7, P2RY14, P2RY2, PABIR2, PADI1, PALM2AKAP2, PAQR5,
PATJ, PAWR, PAX9, PCDH9, PCDHGC5, PCMTD1, PCNX1, PDZD11, PERM1, PERP, PGM3, PGRMC2, PHLDB3, PHOX2B, PHYH, PIM1, PIM2, PIP5K1A, PIP5K1B, PKIG, PKN2, PKP1, PLEK, PLEKHA1, PLEKHA5,
PLEKHA7, PLEKHG6, PLEKHN1, PLOD2, PMAIP1, PNPLA8, POF1B, POU2F3, PPARD, PPFIA3, PPM1J, PPP1R13L, PPP2R2A, PPP3CB, PRDM11, PRDM13, PREX2, PRMT1, PRRG4, PRSS22, PTAFR, PTBP3, PTK6, RAB25, RAB38,
RAB40AL, RAET1E, RAET1L, RALGPS2, RAPGEFL1, RASAL1, RASEF, RASIP1, RASSF5, RBFOX3, RBM22, RBM24, RBM47, RCC2, RCOR1, RDH13, RELCH, REST, REXO4, RGL3, RHBDL2, RHOV, RIMS1, RIPK4, RIPOR2,
RMND1, RND1, RNF128, RNF141, RNF222, RNF223, ROGDI, RPH3A, RPS6KA3, RSF1, RTCB, RTKN2, RUBCN, RUNX1, S100A11, S100A14, S100A16, S100A2, SACK1B, SACK1G, SACK1H, SCEL, SCN3A, SDC1, SDCBP2,
SDR16C5, SDR9C7, SEC23IP, SEMA3F, SEMA4A, SEMA6B, SENP1, SERINC2, SERINC5, SERPINB2, SERPINB5, SERPINB9, SEZ6L, SFN, SGMS1, SH2D3A, SH3KBP1, SH3RF2, SHB, SHISA4, SINHCAF, SIRT7, SLAIN1, SLC10A5, SLC17A5,
SLC22A15, SLC24A5, SLC26A3, SLC35A3, SLC35B3, SLC35E2B, SLC35F2, SLC37A4, SLC44A2, SLC7A5, SLCO3A1, SMAD3, SNX24, SOS2, SOX7, SPIDR, SPINK5, SPINT1, SPINT2, SPTBN2, SREBF1, SREK1, SSX2IP, ST3GAL3, ST3GAL4,
STK38L, STMN2, STXBP2, STYK1, SUN1, SUPT20H, SUV39H1, SYNE1, SYNE2, SYNRG, SYTL1, TACSTD2, TAF10, TBC1D22B, TBX19, TEC, TET1, TET3, TFAM, TFAP2A, TFAP2C, TGFA, TGIF1, TGM1, THRA,
TIAM1, TIFA, TM6SF1, TMEM154, TMEM184A, TMEM186, TMEM266, TMEM40, TMEM45B, TMEM79, TMPRSS11B, TMPRSS11E, TMPRSS11F, TNS4, TOMM34, TP63, TPM4, TRA2B, TRIM29, TRIO, TSC22D2, TTC17, TTC22, TTC39A, TTC9,
TTLL11, TUFT1, UACA, UBE2A, UBLCP1, UBR3, UGCG, UMODL1, UPP1, USP22, VANGL2, VIP, VPS8, VRK2, VSIG10L, WNK4, WWC1, XKRX, XPO1, XRN1, YOD1, YWHAZ, ZBED2, ZBTB5, ZDHHC13,
ZNF185, ZNF202, ZNF23, ZNF343, ZNF433, ZNF552, ZNF750, ZSCAN31, ZSWIM4, ZXDB

Transcription factor: GRHL1 (grainyhead like transcription factor 1)
